# GOBP_REGULATION_OF_PROTEIN_LOCALIZATION

Organism: Mus musculus
Source: MSigDB 2026.2.Mm, GO biological process

regulation of protein localization

Members (1058):
1700009N14Rik, 2700049A03Rik, 4930550C14Rik, A1cf, Aacs, Aak1, Abat, Abca12, Abca2, Abca7, Abcc8, Abcg1, Abhd17a, Abhd17b, Abhd17c, Abi3, Acd, Acsl3, Acsl4, Actb, Actn2, Actr3, Acvr1c, Adam10, Adam22,
Adam9, Adcy10, Adcy5, Adcy8, Adcyap1, Adipoq, Adora2a, Adra2a, Adtrp, Agap2, Agr2, Agrn, Agt, Agtr2, Ahi1, Akap1, Akap5, Akt1, Akt2, Aldh7a1, Aldoa, Alox5, Amotl2, Ang, Ang2,
Ang4, Ang5, Ang6, Angpt1, Ank3, Ankrd1, Ankrd13a, Anp32b, Anxa1, Anxa5, Ap2b1, Ap2m1, Apbb1, Apbb3, Apc, Apod, Apoe, App, Appl1, Ar, Arf1, Arf6, Arfip1, Arhgap44, Arhgdia,
Arhgdig, Arhgef16, Arhgef5, Arpc2, Arrb1, Asph, Astn2, Atcay, Atg7, Atp13a2, Atp2b4, Atp2c1, Atp5if1, Aurkb, B3gat3, B9d1, Bad, Bag3, Bag4, Baiap3, Bard1, Bbc3, Bcap31, Bcl2, Bcl2l1,
Bglap2, Bicd1, Birc5, Blk, Bmal1, Bmp4, Bmper, Bnip3l, Bora, Brca1, Brsk2, Bsg, Btf3, C1qtnf12, C1qtnf3, C2cd2l, C2cd5, C9orf72, Cabp1, Cachd1, Cacna1c, Cacna1d, Cacna1e, Cacna2d1, Cacna2d2,
Cacnb3, Cacnb4, Cacng2, Cacng4, Camk1, Camk2a, Camk2b, Camk2d, Camk2g, Camk2n1, Camk4, Camp, Capn10, Card10, Cartpt, Cask, Casp3, Casr, Cav2, Ccdc66, Ccdc88a, Cck, Ccl2, Ccl5, Ccn3,
Ccne1, Ccne2, Cct6a, Cd200, Cd247, Cd2ap, Cd36, Cd38, Cd81, Cdc42, Cdh1, Cdh2, Cdk1, Cdk16, Cdk2, Cdk5, Cdk5r1, Cdk5rap3, Cdk9, Cdkn2a, Cela2a, Celsr2, Celsr3, Cemip, Cenpq,
Cep120, Cep128, Cep131, Cep135, Cep192, Cep250, Cep290, Cep295, Cep72, Cfl1, Chchd4, Chga, Chp1, Chp2, Chrm1, Cib1, Clasp2, Cldn18, Clip3, Cln3, Clock, Cltc, Cnpy4, Cnr1, Cnst,
Cntln, Commd1, Cops9, Coro2b, Cpap, Cplx1, Cpt1a, Crebbp, Crh, Crhbp, Crhr2, Cript, Crkl, Crocc, Csk, Csnk1e, Csnk2a1, Csprs, Csrp3, Ctdspl2, Ctnna1, Ctnnb1, Ctnnd1, Ctsd, Cwh43,
Cyld, Cyp51, Dab2, Dag1, Dbn1, Dclk1, Dclk2, Dclk3, Dctn1, Ddrgk1, Ddx4, Derl2, Derl3, Dlg1, Dlg4, Dmap1, Dmtn, Dmxl1, Dnaja1, Dnajb2, Dnajb6, Dnajc1, Dnm1l, Doc2b, Dph3,
Dpp10, Dpp6, Drd2, Drd3, Drd4, Dsc2, Dsg1a, Dsg1b, Dsg1c, Dsg2, Dsg3, Dsp, Dtx3l, Dvl1, Dvl3, Dynll1, Dzip1, Dzip1l, Ect2, Edem1, Edem2, Edn1, Ednra, Efcab7, Efna5,
Egf, Egfr, Ehbp1l1, Ei24, Eif2ak3, Eif4g1, Eipr1, Emd, Ensa, Entr1, Eny2, Ep300, Epb41, Epb41l1, Epb41l2, Epb41l3, Epb41l5, Epha2, Epha3, Epha5, Ephb1, Ephb2, Epm2a, Eps15, Erbb2,
Erbb4, Ergic3, Erlec1, Erp29, Exoc4, Exph5, Ezr, F2, F2r, F2rl1, Fam170a, Fam3d, Fam76b, Fbxo4, Fbxw7, Fcer1g, Fermt1, Fermt2, Ffar1, Fga, Fgb, Fgg, Fkbp1b, Flcn, Flna,
Fndc1, Fnip1, Foxa2, Foxo1, Frat1, Frat2, Frmd4a, Frrs1l, Fto, Fyn, Fzd9, G6pc2, Gabarap, Gapvd1, Gas6, Gas8, Gbf1, Gbp4, Gcg, Gck, Gdi1, Gdi2, Ghrh, Ghrl, Ghsr,
Gip, Gipr, Git1, Gja1, Gja5, Gli3, Glis2, Glp1r, Glrx, Glud1, Glul, Gm49336, Gnai1, Gnao1, Gnas, Gnaz, Gnl3, Gnl3l, Golph3, Golph3l, Gopc, Gpc1, Gpc2, Gpc3, Gpc4,
Gpc5, Gpc6, Gpd1l, Gper1, Gpld1, Gpm6b, Gpr137b, Gpr27, Gpr39, Gpr68, Gprc6a, Gpsm2, Grin2a, Grip1, Grip2, Gripap1, Grk2, Gsk3a, Gsk3b, Gsn, Hadh, Hcar2, Hcfc1, Hcls1, Hdac1,
Hdac3, Hdac6, Hectd1, Hfe, Hif1a, Hm629797, Hmgcr, Hmgn3, Hnf1a, Hnf4a, Hnrnpm, Hpca, Hras, Hsp90aa1, Hsp90ab1, Hspa1l, Hsph1, Htt, Hyal2, Ice1, Icmt, Idh2, Idua, Ier3ip1, Ifi27,
Ifnar1, Ifnar2, Ifnb1, Ifng, Ift27, Igf1, Igtp, Il12a, Il12b, Il13, Il1a, Il1b, Il6, Ilrun, Inhbb, Inpp5e, Inpp5k, Inppl1, Ins1, Ins2, Ipo5, Ipo7, Iqgap1, Iqsec2, Irgm1,
Irgm2, Irs1, Irs2, Isl1, Itga3, Itgam, Itgb1, Itgb1bp1, Itgb3, Jagn1, Jak1, Jak2, Jup, Kalrn, Kat7, Kcnab2, Kcnb1, Kcne1, Kcnj11, Kcnj6, Kcnk16, Kcnn4, Kcnq1, Kdm1a, Khdc3,
Kif20b, Kif2c, Kif3a, Kif5b, Klf7, Krt20, Krt5, Lama1, Lamb1, Lamc1, Lamtor1, Lamtor5, Larp7, Lats1, Lats2, Lcp1, Ldlrap1, Lep, Lepr, Leprot, Lgals3, Limk2, Lmna, Lrig2, Lrp1,
Lrp2, Lrp4, Lrp5, Lrrc15, Lrrc8a, Lrrk2, Lyn, Lypd1, Lypla1, Lyplal1, Lztfl1, Lzts2, Macroh2a1, Madd, Maged1, Magi2, Map1a, Map2, Map2k1, Map4k4, Mapk1, Mapk14, Mapk8, Mapre1, Mapt,
Mark3, Mark4, Mavs, Mcoln1, Mcrs1, Mcu, Mdfic, Mdm2, Meak7, Mepce, Mesd, Mest, Mfhas1, Mgat3, Midn, Mief1, Mief2, Mir130a, Mir200a, Mir410, Misp, Mllt6, Mlxipl, Mmd, Mmd2,
Mmp13, Mmp14, Mpc2, Mrap, Mrap2, Mrgpre, Msn, Mtcl1, Mtnr1a, Mtnr1b, Mtor, Mup1, Mup11, Mup2, Mup3, Mup4, Mup5, Musk, Mycbp2, Myh10, Myh9, Myo18a, Myo1a, Myo1c, Myo5a,
Myo5b, Myom1, Myrip, Myt1, Naca, Nadk, Nbea, Nckap1, Ncoa6, Ndel1, Ndfip1, Ndfip2, Ndufaf2, Necab2, Nedd1, Nedd4l, Nedd9, Neo1, Neto1, Neto2, Neurod1, Nf1, Nf2, Nfkbia, Ngdn,
Ngfr, Nhlrc1, Nin, Nkd2, Nkx3-1, Nkx6-1, Nlgn1, Nlgn2, Nlgn3, Nlrp5, Nmd3, Nmt1, Nmu, Nmur1, Nnat, Nol3, Nolc1, Nos1, Nos2, Notch4, Npff, Npm1, Nptn, Nr0b2, Nr1d1,
Nr1h2, Nr1h3, Nr1h4, Nrxn1, Nsd2, Nsf, Nsfl1c, Nucb1, Numa1, Numb, Nup54, Nup62, Nutf2, Nvl, Oaz1, Oaz2, Oaz3, Oga, Ogt, Olfm1, Ooep, Oprm1, Or51e2, Ormdl3, Os9,
Osbp, Otud7b, Oxct1, P2rx7, P3h1, Pak1, Pard6a, Park7, Parl, Parp1, Parp9, Pck2, Pcm1, Pcnt, Pcsk1, Pdcd10, Pde1c, Pde3b, Pde4c, Pde8b, Pdpk1, Pdx1, Pdzk1, Pecam1, Peg12,
Per2, Pfkfb1, Pfkfb2, Pfkl, Pfkm, Pgrmc1, Pias1, Pias4, Picalm, Pick1, Pid1, Pik3ca, Pik3r1, Pik3r2, Pim3, Pin1, Pin1rt1, Pink1, Pinx1, Piwil4, Pkdcc, Pkia, Pkig, Pkp1, Pkp3,
Pla2g6, Plekhm2, Plk1, Plk2, Plk3, Pls1, Pmaip1, Pmfbp1, Pml, Pofut3, Pofut4, Polr1a, Ppard, Pparg, Ppfia1, Ppia, Ppid, Ppm1a, Ppm1f, Ppp1r9b, Ppp2r5a, Ppp3ca, Ppp3cb, Prkaa1, Prkaa2,
Prkaca, Prkcd, Prkce, Prkci, Prkcq, Prkcz, Prkd1, Prkg2, Prkn, Prnp, Prpf4b, Prr5l, Psen1, Psmd9, Ptch1, Ptger3, Ptger4, Ptgs2, Ptn, Ptp4a3, Ptpmt1, Ptpn1, Ptpn11, Ptpn14, Ptpn22,
Ptpn23, Ptpn5, Ptpn9, Rab11a, Rab11b, Rab11fip1, Rab11fip2, Rab11fip3, Rab11fip5, Rab14, Rab23, Rab29, Rab34, Rab38, Rab8a, Rab9, Rabgap1l, Rac1, Rack1, Ralgapa2, Ralgapb, Ramp3, Ran, Rangap1, Rangrf,
Rap1a, Rap1gds1, Rapgef3, Rapgef4, Rasl2-9, Rassf5, Rbm22, Rbp4, Rdx, Rer1, Rest, Rfx3, Rfx6, Rhbdd3, Rhbdf1, Rhbdf2, Rhog, Rhoq, Ric3, Ripor1, Ripor2, Rnf168, Rnf4, Rock2, Rph3al,
Rptor, Rragc, Rsad2, Rsl1d1, Rtn4, Rufy3, Rxra, Sapcd2, Scfd1, Sec24a, Selenok, Septin12, Septin2, Septin8, Sergef, Serp1, Sesn2, Setd2, Sfn, Sgk1, Sh3glb1, Sh3tc2, Shank3, Shh, Shisa6,
Shisa7, Siah3, Sidt2, Siglech, Sigmar1, Sik3, Sin3a, Sirt1, Sirt3, Sirt4, Sirt6, Sirt7, Six1, Six4, Slc12a2, Slc16a1, Slc1a1, Slc25a12, Slc25a22, Slc26a4, Slc2a2, Slc30a1, Slc30a8, Slc5a3, Slc7a11,
Slc8b1, Slc9b2, Smo, Snap25, Snap91, Snca, Snx12, Snx27, Snx3, Snx33, Sorbs1, Sorbs2, Sorl1, Sox4, Sp100, Spi1, Spidr, Sptbn1, Sqstm1, Src, Srcin1, Srebf1, Sri, Srrm3, Ssh1,
Sstr5, Stac, Stac2, Stac3, Stk11, Stom, Stx3, Stx4a, Stx6, Stx7, Stx8, Stxbp4, Stxbp5l, Sumo1, Sumo3, Sun5, Svip, Swap70, Sybu, Sycp1, Synj2bp, Syt11, Syt4, Syt7, Syt9,
Sytl4, Tardbp, Tax1bp3, Tbc1d1, Tcaf1, Tcaf2, Tcaf3, Tcf7l2, Tcirg1, Tcp1, Tek, Tenm1, Tent2, Terf1, Terf2, Tert, Tesk1, Tex15, Tfap2b, Tfrc, Tgfb1, Tgfb2, Tgfb3, Tgs1, Tiam1,
Tlr2, Tlr4, Tm2d3, Tm7sf3, Tm9sf4, Tmbim1, Tmed10, Tmed2, Tmem108, Tmem132a, Tmem181a, Tmem184a, Tmem231, Tmem35a, Tmem59, Tmem97, Tmem98, Tnf, Tnfaip6, Tnfrsf1a, Tnik, Tomm7, Tomm70a, Tomt, Tor1a,
Tpr, Traf6, Traf7, Trappc12, Trem2, Trh, Trim12a, Trim12c, Trim17, Trim25, Trim28, Trim29, Trim30a, Trim30b, Trim30c, Trim30d, Trim40, Trim46, Trim5, Trim50, Trim8, Trp53inp2, Trpa1, Trpm2, Trpm4,
Trpm5, Tsg101, Ttbk2, Ttc8, Ttn, Tunar, Txn1, Tyk2, Tyrobp, Uaca, Ubac2, Ube2g2, Ube2j1, Ube3a, Ubr5, Ubxn2b, Ucn3, Ucp2, Ufl1, Ufm1, Uhmk1, Umod, Unc13b, Uqcc2, Usp17le,
Usp7, Usp8, Uts2, Vamp2, Vamp4, Vamp8, Vcl, Vcp, Vcpip1, Vegfa, Vegfc, Vhl, Vil1, Vim, Vip, Vps26b, Vps28, Vps35, Vps4a, Vrk1, Vsnl1, Vti1b, Washc1, Wasl, Wdpcp,
Wipf1, Wls, Wnk1, Wnk3, Wnk4, Wnt3a, Wnt5a, Wnt8a, Wrap53, Wwp2, Wwtr1, Xbp1, Xirp2, Xpo1, Xpo4, Yap1, Yod1, Ywhab, Ywhae, Ywhag, Ywhaz, Zbed6, Zc3h12a, Zdhhc1, Zdhhc2,
Zdhhc3, Zdhhc5, Zdhhc7, Zfand1, Zfp384, Zic1, Zmynd8, Zpr1

Exact source: GO:0032880
